microRNA set: Pttg1
Species: Mus musculus
Database: miEAA, miRTarBase mature

microRNAs (8):
mmu-miR-329-3p, mmu-miR-342-3p, mmu-miR-343, mmu-miR-3473c, mmu-miR-362-3p, mmu-miR-377-3p, mmu-miR-709, mmu-miR-760-5p
